# carbohydrate transmembrane transport

Organism: Saccharomyces cerevisiae S288C
Source: Gene Ontology annotations
Aspect: biological process
Evidence codes: IEA electronic annotation

The process in which a carbohydrate is transported across a membrane.

Genes annotated directly: involved in, IEA (6):
- MAL11 (alpha-glucoside permease)
- MAL31 (maltose permease)
- MPH2 (alpha-glucoside permease)
- MPH3 (alpha-glucoside permease)
- RGT2 (glucose sensor)
- YDL199C (uncharacterized protein)

Further genes annotated to more specific terms (29):
- AQY3 (Aqy3p)
- FPS1 (Fps1p)
- GAL2 (galactose permease GAL2)
- GLK1 (glucokinase)
- GUP1 (O-acyltransferase)
- GUP2 (putative O-acyltransferase)
- HXK1 (hexokinase 1)
- HXK2 (hexokinase 2)
- HXT1 (hexose transporter HXT1)
- HXT10 (hexose transporter HXT10)
- HXT11 (hexose transporter HXT11)
- HXT13 (hexose transporter HXT13)
- HXT14 (Hxt14p)
- HXT15 (hexose transporter HXT15)
- HXT16 (hexose transporter HXT16)
- HXT17 (hexose transporter HXT17)
- HXT2 (hexose transporter HXT2)
- HXT3 (hexose transporter HXT3)
- HXT4 (hexose transporter HXT4)
- HXT5 (hexose transporter HXT5)
- HXT6 (hexose transporter HXT6)
- HXT7 (hexose transporter HXT7)
- HXT8 (hexose transporter HXT8)
- HXT9 (hexose transporter HXT9)
- MTH1 (Mth1p)
- SNF3 (glucose sensor)
- STL1 (glucose-inactivated glycerol proton symporter STL1)
- VPS73 (putative sugar transporter)
- VVS1 (Vvs1p)

Identifier: GO:0034219
Synonyms: carbohydrate membrane transport; transmembrane carbohydrate transport
Parent terms: is a carbohydrate transport; is a transmembrane transport
Child terms with annotated genes: monosaccharide transmembrane transport (24); glycerol transmembrane transport (5); sorbitol transmembrane transport (4); mannitol transmembrane transport (4); carbohydrate import across plasma membrane (3); xylitol transmembrane transport (2)
